# Cowpox virus CPXV204 protein (gene: CPXV204 CDS)

Organism: Homo sapiens
Source: Enrichr library Virus-Host PPI P-HIPSTer 2020
Set type: human proteins that interact, or are predicted to interact, with a virus or viral protein
Resource: http://phipster.org/

Genes (99):
- APP (amyloid beta precursor protein)
- ATRN (attractin)
- BAG3 (BAG cochaperone 3)
- BRCA1 (BRCA1 DNA repair associated)
- CCIN (calicin)
- CD8A (CD8 subunit alpha)
- CTNNB1 (catenin beta 1)
- DIAPH1 (diaphanous related formin 1)
- EGFR (epidermal growth factor receptor)
- ENC1 (ectodermal-neural cortex 1)
- EP300 (EP300 lysine acetyltransferase)
- ESR1 (estrogen receptor 1)
- EZR (ezrin)
- FASLG (Fas ligand)
- FBXO42 (F-box protein 42)
- FN1 (fibronectin 1)
- GAN (gigaxonin)
- GRB2 (growth factor receptor bound protein 2)
- HCFC1 (host cell factor C1)
- HCFC2 (host cell factor C2)
- HSPA4 (heat shock protein family A (Hsp70) member 4)
- HSPA5 (heat shock protein family A (Hsp70) member 5)
- HSPA8 (heat shock protein family A (Hsp70) member 8)
- ITGA4 (integrin subunit alpha 4)
- IVNS1ABP (influenza virus NS1A binding protein)
- KBTBD11 (kelch repeat and BTB domain containing 11)
- KBTBD12 (kelch repeat and BTB domain containing 12)
- KBTBD13 (kelch repeat and BTB domain containing 13)
- KBTBD2 (kelch repeat and BTB domain containing 2)
- KBTBD3 (kelch repeat and BTB domain containing 3)
- KBTBD6 (kelch repeat and BTB domain containing 6)
- KBTBD7 (kelch repeat and BTB domain containing 7)
- KBTBD8 (kelch repeat and BTB domain containing 8)
- KEAP1 (kelch like ECH associated protein 1)
- KLHDC1 (kelch domain containing 1)
- KLHDC10 (kelch domain containing 10)
- KLHDC2 (kelch domain containing 2)
- KLHDC3 (kelch domain containing 3)
- KLHDC4 (kelch domain containing 4)
- KLHDC8A (kelch domain containing 8A)
- KLHDC8B (kelch domain containing 8B)
- KLHL1 (kelch like family member 1)
- KLHL10 (kelch like family member 10)
- KLHL11 (kelch like family member 11)
- KLHL12 (kelch like family member 12)
- KLHL13 (kelch like family member 13)
- KLHL14 (kelch like family member 14)
- KLHL15 (kelch like family member 15)
- KLHL17 (kelch like family member 17)
- KLHL18 (kelch like family member 18)
- KLHL2 (kelch like family member 2)
- KLHL20 (kelch like family member 20)
- KLHL21 (kelch like family member 21)
- KLHL22 (kelch like family member 22)
- KLHL24 (kelch like family member 24)
- KLHL25 (kelch like family member 25)
- KLHL26 (kelch like family member 26)
- KLHL27 (kelch like family member 27)
- KLHL29 (kelch like family member 29)
- KLHL3 (kelch like family member 3)
- KLHL30 (kelch like family member 30)
- KLHL31 (kelch like family member 31)
- KLHL32 (kelch like family member 32)
- KLHL33 (kelch like family member 33)
- KLHL35 (kelch like family member 35)
- KLHL36 (kelch like family member 36)
- KLHL38 (kelch like family member 38)
- KLHL4 (kelch like family member 4)
- KLHL40 (kelch like family member 40)
- KLHL41 (kelch like family member 41)
- KLHL42 (kelch like family member 42)
- KLHL5 (kelch like family member 5)
- KLHL6 (kelch like family member 6)
- KLHL7 (kelch like family member 7)
- KLHL8 (kelch like family member 8)
- KLHL9 (kelch like family member 9)
- LZTR1 (leucine zipper like post translational regulator 1)
- MEGF8 (multiple EGF like domains 8)
- MKLN1 (muskelin 1)
- MSN (moesin)
- PFAS (phosphoribosylformylglycinamidine synthase)
- RABEPK (Rab9 effector protein with kelch motifs)
- SFN (stratifin)
- SRC (SRC proto-oncogene, non-receptor tyrosine kinase)
- SRPK2 (SRSF protein kinase 2)
- STAT1 (signal transducer and activator of transcription 1)
- STAT3 (signal transducer and activator of transcription 3)
- SUMO2 (small ubiquitin like modifier 2)
- UBC (ubiquitin C)
- UBD (ubiquitin like modifier D)
- VARS1 (valyl-tRNA synthetase 1)
- VCPIP1 (valosin containing protein interacting protein 1)
- YLPM1 (YLP motif containing 1)
- YWHAB (tyrosine 3-monooxygenase/tryptophan 5-monooxygenase activation protein beta)
- YWHAE (tyrosine 3-monooxygenase/tryptophan 5-monooxygenase activation protein epsilon)
- YWHAG (tyrosine 3-monooxygenase/tryptophan 5-monooxygenase activation protein gamma)
- YWHAH (tyrosine 3-monooxygenase/tryptophan 5-monooxygenase activation protein eta)
- YWHAQ (tyrosine 3-monooxygenase/tryptophan 5-monooxygenase activation protein theta)
- YWHAZ (tyrosine 3-monooxygenase/tryptophan 5-monooxygenase activation protein zeta)
